GO term: positive regulation of inflammatory response
Species: Xenopus tropicalis
Database: Gene Ontology annotations
Description: Any process that activates or increases the frequency, rate or extent of the inflammatory response.
Identifier: GO:0050729
Synonyms: up regulation of inflammatory response; up-regulation of inflammatory response; upregulation of inflammatory response
Parent terms: is a positive regulation of defense response; is a positive regulation of response to external stimulus; is a regulation of inflammatory response
Regulates: positively regulates inflammatory response
Aspect: biological process
Evidence codes: IBA biological aspect of ancestor; IEA electronic annotation

Genes annotated directly (3):
- setd4 (SET domain containing 4): involved in, IBA
- il16 (interleukin 16): involved in, IBA
- ttc1 (tetratricopeptide repeat domain 1): acts upstream of or within, IEA
